URM1
Homo sapiens, Harmonizome dataset Pathway Commons Protein-Protein Interactions

ubiquitin related modifier 1.  (NCBI Entrez Gene Database, 81605)

Link: http://www.ncbi.nlm.nih.gov/gene/81605
Set type: interacting protein
Association: protein-protein associations from low-throughput or high-throughput protein-protein interaction data
Measurement: association by data aggregation

Genes (37):
ASCC2, ATP6V1A, CBR1, CDK11B, CSE1L, CTU1, CTU2, DDX6, DSTN, ELAVL1, ELP1, HPX, HSPA1B, LCN2, MOCS3, NSUN2, NUP160, NXF1, OGT, PRDX1, PRDX2, PRPF8, PTGES3, RANGAP1, RNF20,
SEC23IP, SERBP1, TBL3, TF, TXNL1, UBC, UPF1, USP15, USP47, USP5, VCL, XPO1
